Compounds and their targets, Probes & Drugs
Organism: Homo sapiens

AcPYY(22-36): NPY2R (biochemical pActivity 9.04); NPY1R (cellular pActivity 6.93)
NEUROPEPTIDE-Y: NPY2R (biochemical pActivity 9.9); NPY1R (biochemical pActivity 9.84; cellular pActivity 8.7)
AcPYY(26-36): NPY2R (cellular pActivity 6.27)
Adp[-Trp-Arg-Nva-Arg-Tyr-NH2]2: NPY2R (cellular pActivity 6.44); NPY4R (cellular pActivity 7.36); NPY1R (cellular pActivity 6.85)
PYY(25-36): NPY2R (cellular pActivity 6.6)
H-[Trp-Arg-Nva-Arg-Tyr]3-NH2: NPY2R (cellular pActivity 6.62); NPY1R (cellular pActivity 7.52); NPY4R (cellular pActivity 7.52)
CHEMBL2440185: NPY2R (cellular pActivity 6.88); NPY4R (cellular pActivity 6.28)
AcNPY(25-36): NPY2R (cellular pActivity 7.32)
AcPYY(25-36): NPY2R (cellular pActivity 7.54)
NPY Y2 antagonist 1: NPY2R (cellular pActivity 7.6)
PD128162: NPY2R (cellular pActivity 8.31)
PP-(2-36) (human): NPY4R (agonist; biochemical pActivity 10.4)
NPY-(2-36) (pig): NPY4R (agonist; biochemical pActivity 7.4); NPY1R (agonist; biochemical pActivity 6.3); NPY2R (agonist; biochemical pActivity 8.95)
PP-(20-36) (human): NPY4R (agonist; biochemical pActivity 8.1)
PP-(13-36) (human): NPY4R (agonist; biochemical pActivity 9.0)
[125I]GR231118: NPY4R (agonist; biochemical pActivity 9.6; cellular pActivity 8.53); NPY1R (antagonist; biochemical pActivity 10.0)
(S)-VU0637120: NPY4R (allosteric modulator; biochemical pActivity 5.57; cellular pActivity 5.4)
BIBO3304: NPY4R (cellular pActivity 4.91); NPY5R (cellular pActivity 4.68); NPY1R (antagonist; biochemical pActivity 9.5; cellular pActivity 9.42)
Sub[-Trp-Arg-Nva-Arg-Tyr-NH2]2: NPY4R (cellular pActivity 7.41); NPY1R (cellular pActivity 7.05); NPY2R (cellular pActivity 6.35)
Pim[-Trp-Arg-Nva-Arg-Tyr-NH2]2: NPY4R (cellular pActivity 7.54); NPY1R (cellular pActivity 6.88); NPY2R (cellular pActivity 6.54)
CHEMBL2440193: NPY4R (cellular pActivity 8.62)
PD079050: NPY4R (cellular pActivity 9.44)
JCF 109: NPY5R (antagonist; biochemical pActivity 8.3)
VELNEPERIT: NPY5R (antagonist; biochemical pActivity 8.34; cellular pActivity 8.3; drug target)
FMS586: NPY5R (antagonist; biochemical pActivity 8.4)
CGP71683A: NPY5R (antagonist; biochemical pActivity 9.5); AQP1 (biochemical pActivity 5.57; cellular pActivity 5.57)
(S)-VU0637120: NPY5R (biochemical pActivity 5.42); NPY4R (cellular pActivity 5.58)
PD217072: NPY5R (biochemical pActivity 5.8)
FR-79620: NPY5R (biochemical pActivity 6.37)
FR-73966: NPY5R (biochemical pActivity 7.28; cellular pActivity 7.28)
PD242831: NPY5R (biochemical pActivity 7.51)
L-152,804: NPY5R (biochemical pActivity 7.6); TGR (biochemical pActivity 5.3); MAPT (biochemical pActivity 4.45)
FR-226928: NPY5R (biochemical pActivity 7.8); NPY1R (biochemical pActivity 5.02)
FR-240662: NPY5R (biochemical pActivity 7.89)
PD242369: NPY5R (biochemical pActivity 7.8; cellular pActivity 7.8)
NPY 5RA972: NPY5R (biochemical pActivity 8.22)
S-237648: NPY5R (biochemical pActivity 8.54)
FR252384: NPY5R (biochemical pActivity 8.64)
PD083576: NPY5R (biochemical pActivity 8.92; cellular pActivity 8.92)
PD129079: NPY5R (biochemical pActivity 9.01; cellular pActivity 9.01)
